# Field CA1, stratum radiatum

Organism: Mus musculus
Source: Enrichr library Allen Brain Atlas
Set type: genes expressed above or below the brain average in a brain structure
Resource: http://www.brain-map.org/

Up-regulated or higher (345):
Grp Aasdh Dcc Abi1 Acap2 Actr3 Adcy9 Aff3 Aff4 Ak4 Akap13 Alox12b Ar Arf3 Arhgap12 Arhgap39 Arhgef25 Arhgef26 Arid1b Arl15 Arpc1a Arpc5 Asphd2 Atp13a3 Bcl11a
Bcl9 Bms1 Borcs5 Braf Brd9 Btbd9 Cacnb2 Cacng8 Cadm2 Camta2 Cbl Cblb Cbr4 Ccbe1 Ccng2 Cd40 Cd8a Cdc25b Cdc42se1 Cdc42se2 Cdh11 Cebpa Celf5 Cfap100 Cga
Chrd Clcn2 Clock Cnih2 Cnih3 Cnksr2 Cog5 Coq8a Cotl1 Cpne8 Cpox Cpt1c Crim1 Crlf1 Crmp1 Cryl1 Cstf2t CTRB2 Ctsg Cttn Cys1 Dab1 Dars1 Dctn6 Dhx33
Dio3 Dlgap1 Dnajb11 Dnase1l2 Doc2b Dock4 Drd5 Dscaml1 Dtwd1 Dtx4 Dusp4 Dusp6 Dyrk2 Dzip3 Eapp Efhb Efna3 Egln2 Egln3 Elfn2 Elk4 Eml3 Entrep2 Epha4 Epha6
Epha7 Ern2 Errfi1 Esyt2 Exoc6b Extl1 Fbn2 Fer Fgfr1op2 Fibcd1 Flad1 Foxg1 Foxn2 Foxn4 Fyb2 Fyn Gabra2 Gabra5 Gabrb3 Galnt17 Galntl6 Gdf5 Glrx2 Glt8d2 Gmppb
Gnaq Gng10 Gnptab Gpa33 Gpd2 Gpkow Gpr161 Gpr21 Gpr75 Gpt2 Grin2a Grin2d Grpel2 Gse1 Gtf2h5 Gtf3c2 Gtpbp1 Hsh2d Htr1a Htr3a Htr4 Hunk Ifngr2 Igfbp4 Il1r1
Insig2 Ipo11 Iqgap2 Itga4 Kbtbd2 Kbtbd7 Elk1 Kcnj6 Kctd12 Kctd13 Kctd6 Kdm4c KIAA0247 KIAA2022 Kif15 Kif1c Kit Klhl5 Klk8 Kpna3 Ksr1 Lats2 Lct Lix1 Lmo1
Lpl Lrch2 Ltbp4 Mak16 Man1a Mapk7 Mas1 Matn2 Mchr1 Med10 Mgat4a Mindy3 Mmd2 Mmgt1 Mnx1 Morc3 Mrpl11 Mrpl53 Mrtfa Mtmr1 Mylip Nadk Nars2 Ncbp1 Ncor1
Ndst3 Ndst4 Neurod6 Nfkbiz Ngf Nhsl1 Nmt1 Npr3 Nr3c2 Nr4a3 Nrp1 Nsd3 Nsmce3 Numbl Ociad2 Orai2 Osbpl11 Osbpl6 Otub2 Parp1 Pcdh20 Pcgf6 Pde11a Pfas Pfn1
Phf20 Pibf1 Pip5k1b Pkp2 Plpbp Ccn3 Plxna1 Pole4 Ppp1r15b Prkag2 Prpf39 Ptov1 Ptpdc1 Ptprg Ptpru Pygo1 Qtrt1 Rab5c Rab8b Ramp1 Raver2 Rb1 Rbm22 Rchy1 Rgs14 Rmi1
Rnf182 Rnft1 Rnft2 Rpusd3 Rras2 Runx2 Sema3e Sema6c Sephs1 Septin9 SERPINA3 Setd5 Sf3b1 Sh3bp5 Sh3rf1 Shisa6 Sinhcaf Sipa1l3 Siral2 Slc14a2 Slc26a4 Slc35f5 Slc36a2 Slc39a11 Slc44a5
Slc46a1 Slc4a7 Slc50a1 Slc8a1 Slc9a2 Slc9a4 Smyd5 Sowaha Spink8 Srsf10 Srsf7 Sstr4 St6galnac5 Stim2 Stk26 Stk4 Tbc1d1 Tcf4 Tfdp2 Tfr2 Tgfb2 Thap11 Thbs3 Thbs4 Thpo
Thsd4 Thyn1 Tle1 Tmem131l Tmem150c Tmem167b Tmem200a Tmem74 Tmem8b Tnfrsf25 Tnrc6c Tomm34 Topors Traip Trpc4 Trpc5 Tut7 Ube2g2 Ubxn4 Ucma Uhrf2 Usp25 Ust Washc3 Wfs1
Xtbd1 Yeats2 Yipf3 Zbtb16 Zbtb20 Zdhhc2 Zdhhc23 Zdhhc7 Zeb2 Zer1 Zfc3h1 Zfp182 Zfp277 Zfp462 Zfp846 Zhx1 Zhx3 ZNF189 Zranb3

Down-regulated or lower (397):
Osbpl5 Efemp1 Tmtc4 Polk Gria4 Clcn5 Bcl2 Paip2b Zfp521 Myc Ece2 Mthfd2 Gabrg1 Dennd2c Isl1 Ptchd1 CYP2J2 Glp1r Tnrc6a Zcchc12 Tor1aip2 Adam30 Epha8 Tjp3 Snx22
Lhfpl3 Fabp12 Nherf2 Scpep1 Syt2 Mab21l1 Edil3 Klhl25 Gpx3 Als2cl Asl Sema4g Selenop Kirrel1 Hcn2 Dsg3 Gdf15 Itm2a Phox2a Samhd1 Limk2 Kdelr2 Myh14 Palb2 Lpin1
Tlr2 ZNF208 Flt3 Grin3b Glra3 Ccno Mbd3l1 Crlf2 Mapk12 Cdh23 Mvk Vwa1 Gstcd Coro6 Osbpl9 Cntfr Ngb Bend6 Cd48 Yif1a Rnd1 Efna5 Cit Ltbp3 Lfng
Zfp618 Blvra Cited1 Prr5l Rcan2 Esrrg Itga2 Plcb4 Tgif2lx1 Golt1a Gbe1 Mrgprd Ankrd34b Calb2 Zfp385a Pappa2 Alms1 Tns2 Plcxd2 Hspa13 Tkt Irx2 Mid1 Glb1l Hoxb13
Cdh7 Chml Esyt1 Pld1 Cfap263 Amy2b Minar1 Nphp3 Gpr139 Ebf3 S1pr2 Pcdha7 Entpd3 Pdgfrl LOC100505478 Ppy Spag5 Ccdc82 Kazn Arl10 Cacng4 Btc Arhgap36 Camk2d Zdhhc19
Aanat Rc3h1 Tap1 Ttf2 Tspan4 Tshz2 Cdk2ap1 Adcyap1 Lrrc10 Nell1 Brca1 Elmo3 Hpcal1 Rida Macroh2a2 Apc2 Rec8 Insig1 Kif5a Krt26 Adgre5 Rassf2 Hapln2 Rnd2 Lrig1
Tmc7 Pold1 Kat2b Krt17 Myom2 Ttc39a Slc1a7 Vamp1 Trim66 Fhod3 Acly Slc30a9 Ankrd34c Tmem145 Tacr1 Gpx5 Adamts2 Pacc1 Kcnt1 Serpind1 Gk2 Dhrs13 Bpifa1 Slc12a3 Kctd9
Slc38a2 Mob3b Tmem41b Elmo1 SERPINB1 Rit2 Rxfp4 Inpp4b Vat1 Tmem125 Hip1r Adss1 Tbc1d4 Fads6 Rasa4 Slc25a24 Resp18 Dct Slc38a1 Fign Ddt Bhmt2 Abhd3 Txnip Mest
Mageb1 Myo10 Spaca4 Sesn3 Slc17a6 Dach2 Ctnna3 Evl Grid2ip Pla2g4a Lrrc49 Gpr153 Ndn Akap12 Septin10 Tcf21 Entpd2 C6ORF118 Phactr4 Pilra Vwa5b2 Coch Gal Lrtm2 Pcsk6
Atoh1 Cyp39a1 Spp1 Or10q1 Msl1 Fam20c Rasgrp3 Hsf4 Rdh12 Aldh1a2 Vasp Stxbp1 Flywch2 Isoc1 Caps2 Tspan17 Ret Fdps Myo1b Abhd4 Oat Csdc2 Tinagl1 Nat1 Galm
Lgr5 Asb4 Vat1l Timp1 P2ry14 Kctd8 Tns1 mt-Nd3 Gjd4 Cpxm1 G6pdx Apln Lrp2bp Nova1 Spint4 Ldhd Unc45b Tmem45a Slc8a3 Tfpi C17ORF70 Fcgrt Rapgef6 Itga3 Prdx4
Spata20 ZNF705A Slbp Anxa5 Mylk Fbxw10 Sox13 Baiap3 F2r Fam149a Tmem163 Adamts16 Ggn Rassf8 Gabrq Pcdh11x Glra2 P2rx6 Lrrc8a Capn2 Ak8 Ecel1 Sv2c Rnf152 Klk6
Zfhx3 Pbx3 Igsf3 Fbrs Arhgef15 TAS2R41 Prune2 Lhx5 Nt5dc1 Grip2 Ankrd55 Gtf2ird1 Tpcn2 Tmem209 Podxl2 Vegfb Tmem207 Adhfe1 Gpr6 Caskin2 Slc25a15 Syt4 Tsc22d3 Avil Plod1
Pla2g6 Itga10 Ehd2 Grb10 Ears2 Col16a1 Cd74 Cdhr1 Nlrc4 Chrm2 Tapbp Slc4a2 Itih3 Pdcd11 Cdcp1 Rhog Th Cdhr2 Cfb Cacna2d2 Fbxo3 Ankrd24 Sgsm1 Glra1 FAM127A
Pappa Tmem63a Mbp Abcc12 Slc18a2 Lyzl6 Ache Cacng5 Nrg2 Atp13a4 Hhatl Adora3 Sparc Ankfn1 Col15a1 Itgad Serpinf1 Ccr2 Zfp276 Or10v1 Gprc5b Plk3 Rims3 Tas1r3 Igdcc4
Eif2ak1 Uts2 Slc6a11 Pip5kl1 Cfh Brs3 Sdr39u1 Samd4 Srd5a1 Impa2 Slc10a7 Kcnh8 Cux2 Aldh1l1 Coro2a Iqcf1 Zdhhc22 Sat1 Otp Rrad Whrn Arhgef40
